Organism: Homo sapiens
Source: Harmonizome dataset GO Biological Process Annotations
Set type: biological process
Association: gene-biological process associations from curated gene annotations
Measurement: association by literature curation

Genes (10):
- TOP2A (DNA topoisomerase II alpha)
- TOP2B (DNA topoisomerase II beta)
- HMGA1 (high mobility group AT-hook 1)
- TWNK (twinkle mtDNA helicase)
- MCM6 (minichromosome maintenance complex component 6)
- MCM2 (minichromosome maintenance complex component 2)
- MCM4 (minichromosome maintenance complex component 4)
- RAD51 (RAD51 recombinase)
- MCM7 (minichromosome maintenance complex component 7)
- PURA (purine rich element binding protein A)

Gene set: dna unwinding involved in dna replication
The process in which interchain hydrogen bonds between two strands of DNA are broken or 'melted', generating unpaired template strands for DNA replication. (Gene Ontology, GO_0006268)
Link: http://amigo.geneontology.org/amigo/term/GO:0006268
